# Ectopic Pregnancy

Organism: Homo sapiens
Source: Harmonizome dataset DisGeNET Gene-Phenotype Associations
Set type: phenotype
Association: gene-phenotype associations curated from genetic association studies
Measurement: genetic association by data aggregation from genome-wide association and other genetic association studies

Genes (48):
- CCNO (cyclin O)
- DNAAF19 (dynein axonemal assembly factor 19)
- HOXA11 (homeobox A11)
- RSPH3 (radial spoke head 3)
- ODAD4 (outer dynein arm docking complex subunit 4)
- DNAL1 (dynein axonemal light chain 1)
- LIF (LIF interleukin 6 family cytokine)
- ODAD1 (outer dynein arm docking complex subunit 1)
- TRO (trophinin)
- ZMYND10 (zinc finger MYND-type containing 10)
- CNR1 (cannabinoid receptor 1)
- HYDIN (HYDIN axonemal central pair apparatus protein)
- RSPH4A (radial spoke head component 4A)
- DRC2 (dynein regulatory complex subunit 2)
- DNAAF11 (dynein axonemal assembly factor 11)
- DNAH1 (dynein axonemal heavy chain 1)
- RSPH1 (radial spoke head component 1)
- SPAG1 (sperm associated antigen 1)
- DNAAF5 (dynein axonemal assembly factor 5)
- GAS2L2 (growth arrest specific 2 like 2)
- DNAAF6 (dynein axonemal assembly factor 6)
- LRRC56 (leucine rich repeat containing 56)
- DRC1 (dynein regulatory complex subunit 1)
- CFAP300 (cilia and flagella associated protein 300)
- DNAAF4 (dynein axonemal assembly factor 4)
- RSPH9 (radial spoke head component 9)
- DNAI1 (dynein axonemal intermediate chain 1)
- DNAJB13 (DnaJ heat shock protein family (Hsp40) member B13)
- NME8 (NME/NM23 family member 8)
- CCDC39 (coiled-coil domain 39 molecular ruler complex subunit)
- RPGR (retinitis pigmentosa GTPase regulator)
- STK36 (serine/threonine kinase 36)
- CFAP298 (cilia and flagella associated protein 298)
- DNAAF2 (dynein axonemal assembly factor 2)
- OFD1 (OFD1 centriole and centriolar satellite protein)
- ODAD2 (outer dynein arm docking complex subunit 2)
- DNAAF3 (dynein axonemal assembly factor 3)
- CRISP3 (cysteine rich secretory protein 3)
- DNAI2 (dynein axonemal intermediate chain 2)
- DNAH5 (dynein axonemal heavy chain 5)
- VEGFA (vascular endothelial growth factor A)
- ODAD3 (outer dynein arm docking complex subunit 3)
- DRC4 (dynein regulatory complex subunit 4)
- MCIDAS (multiciliate differentiation and DNA synthesis associated cell cycle protein)
- MUC1 (mucin 1, cell surface associated)
- DNAH11 (dynein axonemal heavy chain 11)
- DNAAF1 (dynein axonemal assembly factor 1)
- CCDC40 (coiled-coil domain 40 molecular ruler complex subunit)

Link: https://www.disgenet.org/browser/0/1/0/C0032987
